Organism: Mus musculus
Source: MSigDB 2026.2.Mm, Mammalian Phenotype Ontology

Members (164):
4933434E20Rik, Ackr3, Actn2, Adam17, Adam19, Adamts19, Adamts9, Adamtsl2, Anks6, Arid2, Arsb, Atg16l1, B9d2, Bmpr2, Brd2, Camsap3, Capza2, Cc2d2a, Ccn1, Cfap53, Chst11, Chtop, Cir1, Cited2, Clec4e,
Cntrl, Cog6, Col18a1, Col2a1, Col4a2, Coro1c, Cplane1, Cxadr, Cxcr4, Cybb, Cyfip2, Cyp26b1, D930028M14Rik, Daw1, Dchs1, Dhx35, Dnah11, Dnah5, Dock1, Dzip1, Efna1, Efnb2, Egfr, Egr2, Ehbp1l1,
Eln, Ep300, Erbb3, Ets1, Fbn1, Fgfrl1, Flna, Foxc1, Foxm1, Frem2, Fuz, Galnt1, Gata4, Gata5, Gja1, Gja5, Gpc3, H13, Hbegf, Hectd1, Hey2, Hhex, Hoxa1, Hoxa3, Hras,
Hspg2, Idua, Ift140, Igf2r, Ighmbp2, Invs, Kcnj8, Kctd10, Kctd15, Kdm1a, Kl, Klf3, Kras, Lbx1, Lefty1, Lefty2, Matr3, Megf8, Meis2, Mgp, Mmp21, Mrgprd, Mus81, Myh10, Nf1,
Nfatc1, Nkx2-5, Nos3, Notch1, Nr1d2, Ntf3, Ntrk3, Pax3, Pcdha9, Pdlim7, Pgap2, Phc1, Pierce1, Pitx2, Pkd1, Platr4, Plce1, Postn, Prdm1, Prmt7, Prrc2b, Psme4, Pth1r, Ptpn11, Rbp4,
Rbpj, Rpgrip1l, Rxra, Sema3c, Setd5, Sgsh, Sh3pxd2a, Sh3pxd2b, Sirt1, Slc5a7, Slc6a4, Smad6, Smg9, Sos1, Sox4, Spp1, Ssr1, Ssr2, Tax1bp1, Tbc1d32, Tbx1, Tcf7l2, Tfap2a, Tgfb2, Tll1,
Tnf, Tns1, Trappc9, Trim45, Tulp4, Vangl2, Vcl, Vgll4, Wdpcp, Wrn, Xpnpep1, Zbtb14, Zfpm2, Zmiz1

Gene set: MP_ABNORMAL_HEART_VALVE_MORPHOLOGY
any structural anomaly of the membranous folds of the heart that prevent reflux of fluid
Exact source: MP:0000285
